Phenotype: Breast carcinoma
Species: Homo sapiens
Database: Human Phenotype Ontology gene annotations
Description: The presence of a carcinoma of the breast.
Identifier: HP:0003002
Synonyms: Breast cancer
Parent terms: is a Neoplasm of the breast

Genes with this phenotype in their diseases (67):
- HMMR (hyaluronan mediated motility receptor): hereditary breast carcinoma (OMIM:114480)
- POLD1 (DNA polymerase delta 1, catalytic subunit): Polymerase proofreading-related polyposis (ORPHA:447877, occasional)
- CDKN2A (cyclin dependent kinase inhibitor 2A): Li-Fraumeni syndrome (ORPHA:524, frequent); Familial pancreatic carcinoma (ORPHA:1333, occasional)
- AKT1 (AKT serine/threonine kinase 1): ovarian cancer (OMIM:167000); hereditary breast carcinoma (OMIM:114480); Cowden syndrome 6 (OMIM:615109, 1/2)
- TGFBR2 (transforming growth factor beta receptor 2): Lynch syndrome (ORPHA:144, occasional)
- CHEK2 (checkpoint kinase 2): Li-Fraumeni syndrome (ORPHA:524, frequent); Li-Fraumeni syndrome 2 (OMIM:609265); Hereditary breast and/or ovarian cancer syndrome (ORPHA:145, frequent)
- RABL3 (RAB, member of RAS oncogene family like 3): Familial pancreatic carcinoma (ORPHA:1333, occasional)
- XRCC3 (X-ray repair cross complementing 3): hereditary breast carcinoma (OMIM:114480)
- COL14A1 (collagen type XIV alpha 1 chain): Punctate palmoplantar keratoderma type 1 (ORPHA:79501, occasional)
- POLE (DNA polymerase epsilon, catalytic subunit): Polymerase proofreading-related polyposis (ORPHA:447877, occasional)
- APC (APC regulator of Wnt signaling pathway): Attenuated familial adenomatous polyposis (ORPHA:220460, very rare); desmoid tumor (OMIM:135290, 1/8)
- RAD51 (RAD51 recombinase): hereditary breast carcinoma (OMIM:114480); Hereditary breast and/or ovarian cancer syndrome (ORPHA:145, frequent)
- MDM2 (MDM2 proto-oncogene): Li-Fraumeni syndrome (ORPHA:524, frequent)
- PTPN6 (protein tyrosine phosphatase non-receptor type 6): Sweet syndrome (ORPHA:3243, very rare)
- IDH2 (isocitrate dehydrogenase (NADP(+)) 2): Maffucci syndrome (ORPHA:163634, occasional)
- ATR (ATR checkpoint kinase): familial cutaneous telangiectasia and oropharyngeal predisposition cancer syndrome (OMIM:614564, 1/23)
- IDH1 (isocitrate dehydrogenase (NADP(+)) 1): Maffucci syndrome (ORPHA:163634, occasional)
- SLC6A17 (solute carrier family 6 member 17): Progressive essential tremor-speech impairment-facial dysmorphism-intellectual disability-abnormal behavior syndrome (ORPHA:457212, occasional)
- PMS1 (PMS1 homolog 1, mismatch repair system component): Lynch syndrome (ORPHA:144, occasional)
- PALLD (palladin, cytoskeletal associated protein): Familial pancreatic carcinoma (ORPHA:1333, occasional)
- SEC23B (SEC23 homolog B, COPII component): Cowden syndrome 7 (OMIM:616858)
- RAD51D (RAD51 paralog D): Hereditary breast and/or ovarian cancer syndrome (ORPHA:145, frequent)
- RB1CC1 (RB1 inducible coiled-coil 1): hereditary breast carcinoma (OMIM:114480)
- MRE11 (MRE11 double strand break repair nuclease): Hereditary breast and/or ovarian cancer syndrome (ORPHA:145, frequent)
- KLLN (killin, p53 regulated DNA replication inhibitor): Cowden syndrome 4 (OMIM:615107)
- MSH6 (mutS homolog 6): Lynch syndrome (ORPHA:144, occasional)
- EPCAM (epithelial cell adhesion molecule): Lynch syndrome (ORPHA:144, occasional)
- CTNNB1 (catenin beta 1): ovarian cancer (OMIM:167000)
- ERBB2 (erb-b2 receptor tyrosine kinase 2): ovarian cancer (OMIM:167000)
- MEFV (MEFV innate immunity regulator, pyrin): Sweet syndrome (ORPHA:3243, very rare)
- PHB1 (prohibitin 1): hereditary breast carcinoma (OMIM:114480)
- TP53 (tumor protein p53): Li-Fraumeni syndrome (OMIM:151623); hereditary breast carcinoma (OMIM:114480); Li-Fraumeni syndrome (ORPHA:524, frequent); 2 more
- PIK3CA (phosphatidylinositol-4,5-bisphosphate 3-kinase catalytic subunit alpha): ovarian cancer (OMIM:167000); hereditary breast carcinoma (OMIM:114480); Lynch syndrome (ORPHA:144, occasional); 1 more
- MSH2 (mutS homolog 2): Muir-Torre syndrome (OMIM:158320); Lynch syndrome (ORPHA:144, occasional)
- NBN (nibrin): Hereditary breast and/or ovarian cancer syndrome (ORPHA:145, frequent)
- PRKN (parkin RBR E3 ubiquitin protein ligase): ovarian cancer (OMIM:167000)
- AAGAB (alpha and gamma adaptin binding protein): Punctate palmoplantar keratoderma type 1 (ORPHA:79501, occasional)
- RAD51C (RAD51 paralog C): breast-ovarian cancer, familial, susceptibility to, 3 (OMIM:613399); Hereditary breast and/or ovarian cancer syndrome (ORPHA:145, frequent)
- BRCA1 (BRCA1 DNA repair associated): hereditary breast carcinoma (OMIM:114480); breast-ovarian cancer, familial, susceptibility to, 1 (OMIM:604370); Hereditary breast and/or ovarian cancer syndrome (ORPHA:145, frequent); 2 more
- RAD50 (RAD50 double strand break repair protein): Hereditary breast and/or ovarian cancer syndrome (ORPHA:145, frequent)
- PMS2 (PMS1 homolog 2, mismatch repair system component): Lynch syndrome (ORPHA:144, occasional)
- NTHL1 (nth like DNA glycosylase 1): NTHL1-related polyposis (ORPHA:454840, frequent); familial adenomatous polyposis 3 (OMIM:616415, 1/3)
- ATM (ATM serine/threonine kinase): hereditary breast carcinoma (OMIM:114480); Hereditary breast and/or ovarian cancer syndrome (ORPHA:145, frequent)
- NF1 (neurofibromin 1): neurofibromatosis type 1 (OMIM:162200, 1/148); 17q11 microdeletion syndrome (ORPHA:97685, very rare)
- NQO2 (N-ribosyldihydronicotinamide:quinone dehydrogenase 2): hereditary breast carcinoma (OMIM:114480)
- CASP8 (caspase 8): hereditary breast carcinoma (OMIM:114480)
- TWIST1 (twist family bHLH transcription factor 1): Saethre-Chotzen syndrome (OMIM:101400)
- BARD1 (BRCA1 associated RING domain 1): hereditary breast carcinoma (OMIM:114480); Hereditary breast and/or ovarian cancer syndrome (ORPHA:145, frequent)
- BRCA2 (BRCA2 DNA repair associated): hereditary breast carcinoma (OMIM:114480); Hereditary breast and/or ovarian cancer syndrome (ORPHA:145, frequent); Familial pancreatic carcinoma (ORPHA:1333, occasional); 1 more
- BRIP1 (BRCA1 interacting DNA helicase 1): hereditary breast carcinoma (OMIM:114480); Hereditary breast and/or ovarian cancer syndrome (ORPHA:145, frequent)
- STK11 (serine/threonine kinase 11): Peutz-Jeghers syndrome (OMIM:175200); Peutz-Jeghers syndrome (ORPHA:2869, occasional)
- CDH1 (cadherin 1): ovarian cancer (OMIM:167000); hereditary breast carcinoma (OMIM:114480)
- SLC67A1 (solute carrier family 67 member 1): hereditary breast carcinoma (OMIM:114480)
- SMAD4 (SMAD family member 4): Familial pancreatic carcinoma (ORPHA:1333, occasional)
- OPCML (opioid binding protein/cell adhesion molecule like): ovarian cancer (OMIM:167000)
- AXIN2 (axin 2): oligodontia-cancer predisposition syndrome (OMIM:608615, 1/5)
- MLH1 (mutL homolog 1): Muir-Torre syndrome (OMIM:158320); Lynch syndrome (ORPHA:144, occasional)
- RAD54L (RAD54 like): hereditary breast carcinoma (OMIM:114480)
- PALB2 (partner and localizer of BRCA2): hereditary breast ovarian cancer syndrome (OMIM:620442, 15/1488); Hereditary breast and/or ovarian cancer syndrome (ORPHA:145, frequent); Familial pancreatic carcinoma (ORPHA:1333, occasional)
- FGFR2 (fibroblast growth factor receptor 2): Saethre-Chotzen syndrome (OMIM:101400)
- PPM1D (protein phosphatase, Mg2+/Mn2+ dependent 1D): hereditary breast carcinoma (OMIM:114480)
- ESR1 (estrogen receptor 1): hereditary breast carcinoma (OMIM:114480)
- RNF43 (ring finger protein 43): Serrated polyposis syndrome (ORPHA:157798, very rare)
- PTEN (phosphatase and tensin homolog): Hereditary breast and/or ovarian cancer syndrome (ORPHA:145, frequent); Cowden syndrome (ORPHA:201, very frequent); Cowden syndrome 1 (OMIM:158350)
- WRN (WRN RecQ like helicase): Werner syndrome (ORPHA:902, occasional)
- KRAS (KRas proto-oncogene, GTPase): hereditary breast carcinoma (OMIM:114480); Lynch syndrome (ORPHA:144, occasional); Familial pancreatic carcinoma (ORPHA:1333, occasional)
- GNAS (GNAS complex locus): McCune-Albright syndrome (ORPHA:562, very rare)
